Set: TG(14:0/22:6(4Z,7Z,10Z,13Z,16Z,19Z)/22:5(4Z,7Z,10Z,13Z,16Z))
Species: Homo sapiens
Database: Harmonizome dataset HMDB Metabolites of Enzymes
Link: http://www.hmdb.ca/metabolites/HMDB42923
Set type: metabolite
Association: protein-metabolite associations by manual literature curation
Measurement: association by literature curation

Genes (34):
- PNLIP (pancreatic lipase)
- DGAT2 (diacylglycerol O-acyltransferase 2)
- PNLIPRP2 (pancreatic lipase related protein 2 (gene/pseudogene))
- CEL (carboxyl ester lipase)
- P4HB (prolyl 4-hydroxylase subunit beta)
- LIPF (lipase F, gastric type)
- MOGAT2 (monoacylglycerol O-acyltransferase 2)
- PNPLA4 (patatin like domain 4, phospholipase and triacylglycerol lipase)
- MGLL (monoglyceride lipase)
- MOGAT1 (monoacylglycerol O-acyltransferase 1)
- LIPA (lipase A, lysosomal acid type)
- MOGAT3 (monoacylglycerol O-acyltransferase 3)
- LIPC (lipase C, hepatic type)
- APOA4 (apolipoprotein A4)
- DGAT1 (diacylglycerol O-acyltransferase 1)
- LIPG (lipase G, endothelial type)
- APOB (apolipoprotein B)
- APOA1 (apolipoprotein A1)
- MTTP (microsomal triglyceride transfer protein)
- APOA5 (apolipoprotein A5)
- SLC27A1 (solute carrier family 27 member 1)
- CETP (cholesteryl ester transfer protein)
- CD36 (CD36 molecule (CD36 blood group))
- CES1 (carboxylesterase 1)
- APOE (apolipoprotein E)
- PLB1 (phospholipase B1)
- LIPE (lipase E, hormone sensitive type)
- CPT1A (carnitine palmitoyltransferase 1A)
- PNLIPRP1 (pancreatic lipase related protein 1)
- CPT1B (carnitine palmitoyltransferase 1B)
- PNPLA3 (patatin like domain 3, 1-acylglycerol-3-phosphate O-acyltransferase)
- CPT2 (carnitine palmitoyltransferase 2)
- LPL (lipoprotein lipase)
- APOC3 (apolipoprotein C3)
